# transcription factor activity, RNA polymerase II core promoter sequence-specific binding involved in preinitiation complex assembly (GO:0001075)

Organism: Caenorhabditis elegans
Source: WormEnrichr library Coexpression Predicted GO Molecular Function 2018
Set type: genes predicted for the term from their co-expression with genes already linked to it

Genes (67):
- par-3 (PDZ domain-containing protein;Partitioning defective protein 3)
- pole-1 (DNA polymerase epsilon catalytic subunit)
- jmjd-2 (Lysine-specific demethylase 4)
- snrp-200 (U5 small nuclear ribonucleoprotein 200 kDa helicase)
- depd-5 (DEP domain-containing protein)
- tim-1 (Protein timeless homolog)
- dna-2 (DNA replication ATP-dependent helicase/nuclease DNA2)
- atm-1 (Serine/threonine-protein kinase ATM)
- phf-10 (PHD finger protein 10;PHD-type domain-containing protein)
- ptc-1 (Protein patched homolog 1;SSD domain-containing protein)
- sinh-1 (Stress-activated map kinase-interacting protein 1 homolog)
- chl-1 (ATP-dependent DNA helicase chl-1)
- abi-1 (SH3 domain-containing protein)
- cyk-4 (Rac GTPase-activating protein 1)
- kin-4 (non-specific serine/threonine protein kinase)
- athp-2 (Bromodomain adjacent to zinc finger domain protein 1A)
- zyg-9 (Zygote defective protein 9)
- glp-1 (glp-1/Notch intracellular domain)
- ama-1 (DNA-directed RNA polymerase II subunit RPB1)
- scc-3 (Cohesin subunit scc-3)
- trr-1 (Transcription-associated protein 1)
- lin-54 (CRC domain-containing protein;Protein lin-54)
- mre-11 (Double-strand break repair protein mre-11)
- ssl-1 (Helicase ssl-1)
- fcho-1 (FCH domain only protein 2)
- rnp-8 (RRM domain-containing protein)
- klp-19 (Kinesin-like protein klp-19)
- ced-3 (Cell death protein 3 subunit p17)
- mcm-10 (Protein MCM10 homolog)
- cye-1 (G1/S-specific cyclin-E)
- nmy-2 (Myosin-11)
- npp-7 (RanBP2-type domain-containing protein)
- hat-1 (Histone acetyltransferase type B catalytic subunit)
- sin-3 (Paired amphipathic helix protein sin-3)
- scc-1 (Sister chromatid cohesion protein 1)
- ani-1 (Anillin-like protein 1)
- lem-4 (Ankyrin repeat and LEM domain-containing protein 2 homolog)
- npp-10 (Nuclear pore complex protein Nup98)
- him-1 (Structural maintenance of chromosomes protein 1)
- msh-6 (DNA mismatch repair protein)
- lex-1 (Tat-binding homolog 7)
- smgl-2 (ATP-dependent RNA helicase DHX34)
- Y57A10A.31 (RING-type domain-containing protein)
- dscc-1 (Sister chromatid cohesion protein DCC1)
- sel-5 (Serine/threonine-protein kinase sel-5)
- hop-1 (Presenilin hop-1)
- tbc-20 (Rab-GAP TBC domain-containing protein)
- xpf-1 (DNA repair endonuclease XPF)
- ced-9 (Apoptosis regulator ced-9)
- arid-1 (AT-rich interactive domain-containing protein arid-1)
- fcd-2 (FANCD2)
- apc-17 (Anaphase-promoting complex subunit 1)
- rcor-1 (REST corepressor rcor-1)
- samp-1 (Transmembrane protein 201 homolog)
- wnk-1 (Serine/threonine-protein kinase WNK)
- dog-1 (Helicase ATP-binding domain-containing protein)
- wee-1.3 (Membrane-associated tyrosine- and threonine-specific cdc2-inhibitory kinase wee-1.3)
- mes-4 (Histone-lysine N-methyltransferase mes-4)
- rga-3 (Rho-GAP domain-containing protein)
- unc-71 (Disintegrin and metalloproteinase domain-containing protein unc-71)
- icp-1 (Inner centromere protein ARK-binding domain-containing protein)
- pig-1 (Maternal embryonic leucine zipper kinase)
- mut-7 (Exonuclease mut-7)
- npp-14 (Nuclear pore complex protein 14)
- xpc-1 (XPC (Xeroderma Pigmentosum group C) DNA repair gene homolog)
- clk-2 (Telomere length regulation protein clk-2)
- gla-3 (C3H1-type domain-containing protein)
